Organism: Danio rerio
Source: Gene Ontology annotations
Aspect: molecular function
Evidence codes: ISS sequence or structural similarity

Genes annotated directly (1):
- slc41a1 (solute carrier family 41 member 1): enables, ISS

GO term: magnesium:sodium antiporter activity
Catalysis of the reaction: Na+(in) + Mg2+(out) = Na+(out) + Mg2+(in).
Identifier: GO:0061768
Parent terms: is a sodium ion transmembrane transporter activity; is a magnesium ion transmembrane transporter activity; is a metal cation:monoatomic cation antiporter activity
